Organism: Bos taurus
Source: Gene Ontology annotations
Aspect: cellular component
Evidence codes: IBA biological aspect of ancestor; IEA electronic annotation

Genes annotated directly (3):
- HPS3 (HPS3 biogenesis of lysosomal organelles complex 2 subunit 1): part of, IBA; IEA
- HPS5 (HPS5 biogenesis of lysosomal organelles complex 2 subunit 2): part of, IEA
- HPS6 (HPS6 biogenesis of lysosomal organelles complex 2 subunit 3): part of, IEA

GO term: BLOC-2 complex
A protein complex required for the biogenesis of specialized organelles of the endosomal-lysosomal system, such as melanosomes and platelet dense granules. The human complex contains the Hps3, Hps5, and Hps6 proteins; the mouse complex contains ru2 and ru.
Identifier: GO:0031084
Parent terms: is a BLOC complex
